membrane raft
Mus musculus, Gene Ontology annotations

Any of the small (10-200 nm), heterogeneous, highly dynamic, sterol- and sphingolipid-enriched membrane domains that compartmentalize cellular processes. Small rafts can sometimes be stabilized to form larger platforms through protein-protein and protein-lipid interactions.

Identifier: GO:0045121
Synonyms: lipid raft
Parent terms: is a membrane microdomain
Child terms with annotated genes: plasma membrane raft (153)
Aspect: cellular component
Evidence codes: EXP inferred from experiment; IBA biological aspect of ancestor; IDA direct assay; IEA electronic annotation; IGI genetic interaction; IMP mutant phenotype; IPI physical interaction; ISO sequence orthology; ISS sequence or structural similarity; TAS traceable author statement

Genes annotated directly (110):
- Cav1 (caveolin 1, caveolae protein): located in, IDA (part of brain) PMID:10197531; IDA (part of fibroblast; part of liver) PMID:10787428; IDA (part of sperm) PMID:11784086; IDA (part of endothelial cell; part of heart) PMID:12138167; 7 more
- Ms4a2 (membrane-spanning 4-domains, subfamily A, member 2): located in, TAS PMID:12192036
- Trpm8 (transient receptor potential cation channel, subfamily M, member 8): located in, IDA PMID:19176480; IEA; ISO
- Slc2a4 (solute carrier family 2 (facilitated glucose transporter), member 4): located in, IDA PMID:18511518
- Stx2 (syntaxin 2): located in, IDA (part of sperm) PMID:11784086
- Shh (sonic hedgehog signaling molecule): located in, IDA PMID:15075292
- Trpc4 (transient receptor potential cation channel, subfamily C, member 4): located in, IDA (part of endothelial cell; part of lung) PMID:17416589
- Cd44 (CD44 antigen): is active in, ISO PMID:15090545; ISO PMID:16945930
- Trpc1 (transient receptor potential cation channel, subfamily C, member 1): located in, IDA (part of endothelial cell; part of lung) PMID:17416589
- Inpp5d (inositol polyphosphate-5-phosphatase D): located in, EXP PMID:12393695; IEA
- Cd19 (CD19 antigen): located in, EXP PMID:20101619; IEA
- Fcer1a (Fc receptor, IgE, high affinity I, alpha polypeptide): located in, TAS PMID:12192036
- Cd14 (CD14 antigen): is active in, IBA | located in, IDA PMID:15493995; ISS; IEA; ISO
- Prss8 (serine protease 8 (prostasin)): located in, IDA PMID:16822939
- Tnfrsf1b (tumor necrosis factor receptor superfamily, member 1b): located in, IDA PMID:17010968; IEA; ISO
- Spam1 (sperm adhesion molecule 1): located in, IDA (part of sperm) PMID:19144954
- Btk (Bruton agammaglobulinemia tyrosine kinase): located in, IDA PMID:23478294; IEA; ISO
- Cd36 (CD36 molecule): located in, IDA PMID:15496455; IDA PMID:23444136; ISS; IEA; 1 more
- Nos1 (nitric oxide synthase 1, neuronal): located in, IDA (part of brain) PMID:10037495
- Zap70 (zeta-chain (TCR) associated protein kinase): colocalizes with, IEA; ISO
- Glipr1l1 (GLI pathogenesis-related 1 like 1): located in, EXP PMID:31672133; IEA
- Gpc1 (glypican 1): colocalizes with, IEA; ISO | located in, IDA PMID:20100867
- Hpse (heparanase): located in, IDA PMID:17689495
- Stac2 (SH3 and cysteine rich domain 2): located in, IDA PMID:29348675; IEA
- Grip1 (glutamate receptor interacting protein 1): located in, IDA (part of brain) PMID:10197531
- App (amyloid beta precursor protein): is active in, IBA | located in, ISO
- Bcl10 (B cell leukemia/lymphoma 10): located in, IDA (part of CD4-positive, alpha-beta T cell) PMID:12867038; ISS; IEA; ISO
- Cav2 (caveolin 2): located in, ISS; ISO; IEA
- Prnp (prion protein): is active in, IBA | located in, IDA (part of brain) PMID:10037495; TAS PMID:12091459; IDA PMID:12927782; IMP PMID:17573534; 3 more
- Mal (myelin and lymphocyte protein, T cell differentiation protein): is active in, IDA PMID:22323295 | located in, IEA; ISO
- Dlg1 (discs large MAGUK scaffold protein 1): located in, IDA (part of T cell) PMID:15699074
- Npc1 (NPC intracellular cholesterol transporter 1): located in, IDA (part of fibroblast; part of liver) PMID:10787428
- Icam1 (intercellular adhesion molecule 1): colocalizes with, IDA PMID:12763482
- Nfam1 (Nfat activating molecule with ITAM motif 1): is active in, IBA | located in, IDA PMID:15143214
- Hk1 (hexokinase 1): located in, IDA (part of sperm) PMID:19144954
- Tnfrsf11a (tumor necrosis factor receptor superfamily, member 11a, NFKB activator): located in, IDA PMID:23478294; IDA PMID:29348675; IEA
- Cd79a (CD79A antigen (immunoglobulin-associated alpha)): located in, IDA PMID:10587346; IDA PMID:11238609
- Sorbs1 (sorbin and SH3 domain containing 1): located in, IDA PMID:11001060
- Prom2 (prominin 2): colocalizes with, ISS PMID:12514187 | located in, ISO
- Tgfbr1 (transforming growth factor, beta receptor I): located in, ISS; IEA; ISO; ISO PMID:17878231
- Cd244a (CD244 molecule A): is active in, ISO | located in, ISS; IEA; ISO
- Adam1a (a disintegrin and metallopeptidase domain 1a): located in, IDA PMID:15194697
- Stoml3 (stomatin (Epb7.2)-like 3): located in, IDA PMID:12122055
- Bace1 (beta-site APP cleaving enzyme 1): located in, EXP PMID:19074428; IEA
- Traf2 (TNF receptor-associated factor 2): located in, IDA (part of fibroblast) PMID:18007661
- Flot1 (flotillin 1): located in, IDA PMID:12388596; IDA (part of sperm) PMID:19144954; ISS; IEA; 1 more
- Tgfbr2 (transforming growth factor, beta receptor II): located in, ISS; IEA; ISO; ISO PMID:17878231
- Ptprc (protein tyrosine phosphatase receptor type C): located in, IGI with UniProtKB:P13838 PMID:12496963; IDA (part of T cell; part of plasma membrane) PMID:15661907; ISS; IEA
- Lamtor1 (late endosomal/lysosomal adaptor, MAPK and MTOR activator 1): located in, IEA; ISS; ISO
- Cd4 (CD4 antigen): is active in, IBA | located in, IDA (part of T cell) PMID:15128768; IEA; ISO
- Anxa2 (annexin A2): colocalizes with, IEA; ISO | located in, ISO
- Ghsr (growth hormone secretagogue receptor): located in, ISS (part of T cell); IEA; ISO
- Tex101 (testis expressed gene 101): located in, EXP PMID:15917346; EXP PMID:18503752; IEA; ISO
- Lyn (Lyn proto-oncogene, Src family tyrosine kinase): located in, IDA (part of oligodendrocyte) PMID:11826099; ISO
- Ahnak (AHNAK nucleoprotein): colocalizes with, IEA; ISO; ISS PMID:21940993
- Slc1a2 (solute carrier family 1 (glial high affinity glutamate transporter), member 2): located in, IDA PMID:15187084; IGI with UniProtKB:P05067 (part of forebrain) PMID:20193040; IEA; ISO
- Dll1 (delta like canonical Notch ligand 1): located in, IDA PMID:18676613; IDA PMID:21985982; IEA
- S1pr1 (sphingosine-1-phosphate receptor 1): located in, ISS; IEA
- Mapt (microtubule-associated protein tau): located in, IDA (part of oligodendrocyte) PMID:11826099
- Dag1 (dystroglycan 1): located in, IDA (part of cell of skeletal muscle; part of skeletal musculature) PMID:11259414
- Sgca (sarcoglycan, alpha (dystrophin-associated glycoprotein)): located in, IDA (part of cell of skeletal muscle; part of skeletal musculature) PMID:11259414
- Ly6k (lymphocyte antigen 6 family member K): located in, EXP PMID:18503752; IEA
- Emp2 (epithelial membrane protein 2): colocalizes with, IDA PMID:12763482 | located in, IDA PMID:14978215; IEA
- Fcer1g (Fc receptor, IgE, high affinity I, gamma polypeptide): located in, TAS PMID:12192036
- Slc2a1 (solute carrier family 2 (facilitated glucose transporter), member 1): located in, IDA PMID:18511518
- Gprc5b (G protein-coupled receptor, family C, group 5, member B): is active in, IDA PMID:23169819 | located in, IDA PMID:23169819; ISO; IEA
- Asah2 (N-acylsphingosine amidohydrolase 2): located in, EXP PMID:12921776; IEA; ISO
- Hyal2 (hyaluronoglucosaminidase 2): is active in, ISO PMID:15090545; ISO PMID:21740893 | located in, IDA PMID:21740893; ISO; IEA
- Lat2 (linker for activation of T cells family, member 2): located in, ISS; IEA; ISO; ISS PMID:12514734
- Efnb1 (ephrin B1): located in, IDA (part of brain) PMID:10197531; IEA; ISO
- Flot2 (flotillin 2): located in, IDA PMID:12927782; IDA (part of endothelial cell; part of lung) PMID:17416589
- Arc (activity regulated cytoskeletal-associated protein): located in, IDA PMID:29264923
- Il6st (interleukin 6 signal transducer): is active in, IEA; ISO
- Slc1a1 (solute carrier family 1 (neuronal/epithelial high affinity glutamate transporter, system Xag), member 1): located in, IDA PMID:15187084
- Adcy1 (adenylate cyclase 1): located in, ISS; IEA
- Rhoq (ras homolog family member Q): located in, IDA PMID:11821390
- Tnr (tenascin R): located in, IDA PMID:12056833
- Cav3 (caveolin 3): located in, IDA (part of cell of skeletal muscle; part of skeletal musculature) PMID:11259414
- Itgb2 (integrin beta 2): located in, IDA (part of T cell) PMID:10601245; ISS; IEA; ISO
- Vdac1 (voltage-dependent anion channel 1): located in, EXP PMID:25168729; IEA; ISO
- Itln1 (intelectin 1 (galactofuranose binding)): located in, IDA PMID:16866365
- Eeig1 (estrogen-induced osteoclastogenesis regulator 1): located in, IDA PMID:23478294; IEA
- Pag1 (phosphoprotein associated with glycosphingolipid microdomains 1): is active in, IBA | located in, TAS PMID:12612075; IEA; ISO
- S100a10 (S100 calcium binding protein A10 (calpactin)): colocalizes with, IEA; ISO
- Fyn (Fyn proto-oncogene, Src family tyrosine kinase): colocalizes with, IEA; ISO | is active in, ISO | located in, IDA (part of oligodendrocyte) PMID:11826099; ISO
- Cd48 (CD48 antigen): is active in, ISO | located in, ISS; IEA; ISO
- Ephb1 (Eph receptor B1): located in, IDA (part of T cell) PMID:15502157
- Adam3 (ADAM metallopeptidase domain 3): located in, IDA PMID:15194697
- Chp1 (calcineurin-like EF hand protein 1): is active in, IPI with Slc9a1 PMID:23904602
- H2-D1 (histocompatibility 2, D region locus 1): colocalizes with, IDA PMID:12763482
- Park7 (Parkinson disease (autosomal recessive, early onset) 7): located in, EXP PMID:23847046; IEA; ISO
- Gpm6b (glycoprotein m6b): located in, IDA PMID:18581270
- Capn2 (calpain 2): colocalizes with, ISS; IEA; ISO | located in, ISO
- Gab2 (growth factor receptor bound protein 2-associated protein 2): located in, IDA PMID:23478294; IEA
- Jak2 (Janus kinase 2): located in, IDA (part of mammary gland) PMID:12388746
- Cln3 (CLN3 lysosomal/endosomal transmembrane protein, battenin): located in, IDA PMID:24227717; ISS; IEA; ISO
- Faim2 (Fas apoptotic inhibitory molecule 2): located in, IDA PMID:17635665; IEA; ISO
- Tnfrsf1a (tumor necrosis factor receptor superfamily, member 1a): is active in, IBA | located in, IDA PMID:17010968; IEA; ISO
- Cd24a (CD24a antigen): is active in, IBA | located in, IDA PMID:15493995; IEA; ISO; ISS PMID:11313396
- Slc9a1 (solute carrier family 9 (sodium/hydrogen exchanger), member 1): is active in, ISO PMID:15090545 | located in, IEA; ISO
- Plcg2 (phospholipase C, gamma 2): located in, IDA PMID:23478294; IEA
- Lypd6 (LY6/PLAUR domain containing 6): located in, ISS; IEA
- Dmd (dystrophin, muscular dystrophy): located in, IDA (part of cell of skeletal muscle; part of skeletal musculature) PMID:11259414
- Pecam1 (platelet/endothelial cell adhesion molecule 1): located in, IDA PMID:12890700; IEA; ISO
- Lrrk2 (leucine-rich repeat kinase 2): located in, IDA PMID:17341485; IEA
- Rab5a (RAB5A, member RAS oncogene family): located in, IDA PMID:12388596
- Fas (Fas cell surface death receptor): is active in, IBA | located in, ISS; IEA; ISO
- Gp6 (glycoprotein 6 platelet): is active in, IEA; ISO
- Tnf (tumor necrosis factor): located in, IDA PMID:17010968; IEA; ISO
- Thy1 (thymus cell antigen 1, theta): is active in, IBA | located in, IDA PMID:17341485; ISO; IEA

Genes annotated directly: located in, ISS; IEA; ISO (43):
- Ntsr1 (neurotensin receptor 1)
- Taok3 (TAO kinase 3)
- Baalc (brain and acute leukemia, cytoplasmic)
- Tlr2 (toll-like receptor 2)
- Itgam (integrin alpha M)
- Rtn4rl2 (reticulon 4 receptor-like 2)
- Plpp1 (phospholipid phosphatase 1)
- Ppp2ca (protein phosphatase 2 (formerly 2A), catalytic subunit, alpha isoform)
- Prtn3 (proteinase 3)
- Stom (stomatin)
- Mall (mal, T cell differentiation protein-like)
- Sulf1 (sulfatase 1)
- Sdcbp (syndecan binding protein)
- Cd209a (CD209a antigen)
- Fyb2 (FYN binding protein 2)
- Adcy8 (adenylate cyclase 8)
- Card11 (caspase recruitment domain family, member 11)
- Tpp1 (tripeptidyl peptidase I)
- Kcnq1 (potassium voltage-gated channel, subfamily Q, member 1)
- Lck (lck proto-oncogene, Src family tyrosine kinase)
- Adgrg1 (adhesion G protein-coupled receptor G1)
- Smurf2 (SMAD specific E3 ubiquitin protein ligase 2)
- Lrp6 (low density lipoprotein receptor-related protein 6)
- Pi4k2a (phosphatidylinositol 4-kinase type 2 alpha)
- Unc5a (unc-5 netrin receptor A)
- Abcb4 (ATP-binding cassette, sub-family B member 4)
- Unc5b (unc-5 netrin receptor B)
- Rtn4r (reticulon 4 receptor)
- Slc39a6 (solute carrier family 39 (metal ion transporter), member 6)
- Gp2 (glycoprotein 2 zymogen granule membrane)
- Kcne1 (potassium voltage-gated channel, Isk-related subfamily, member 1)
- Clip3 (CAP-GLY domain containing linker protein 3)
- Pdpn (podoplanin)
- Tlr6 (toll-like receptor 6)
- Kcne3 (potassium voltage-gated channel, Isk-related subfamily, gene 3)
- Ikbkb (inhibitor of kappaB kinase beta)
- Plpp3 (phospholipid phosphatase 3)
- Itgal (integrin alpha L)
- Tlr1 (toll-like receptor 1)
- Stoml1 (stomatin-like 1)
- Rtn4rl1 (reticulon 4 receptor-like 1)
- Stoml2 (stomatin (Epb7.2)-like 2)
- Orai1 (ORAI calcium release-activated calcium modulator 1)

Genes annotated directly: located in, ISO (42):
Abcg3, Ache, Actb, Adcy2, Atp5f1b, Cd177, Cd209b, Cd209c, Cd209d, Cd209e, Cd55, Cd55b, Cln6, Cnr1, Cripto, Dapk3, Eno1, Gja1, Hmgb1, Hspa1a, Hspa1b, Itgb2l, Kcna3, Lamp2, Lypd10,
Lypd11, Mdga1, Myo1c, Pikfyve, Pllp, Plscr1l1, Plscr2, Prima1, Slc25a4, Slc25a5, Tek, Tnfrsf10b, Tuba1a, Tuba1b, Tuba1c, Vcl, Vdac2

Genes annotated directly: located in, IEA (7):
- Bst2 (bone marrow stromal cell antigen 2)
- Efhd2 (EF hand domain containing 2)
- Gdpd5 (glycerophosphodiester phosphodiesterase domain containing 5)
- Olr1 (oxidized low density lipoprotein (lectin-like) receptor 1)
- Podxl (podocalyxin-like)
- Rgmb (repulsive guidance molecule family member B)
- Trabd2b (TraB domain containing 2B)

Genes annotated directly: located in, ISO; IEA (8):
Arid3a, Arid3c, Atp5f1a, Eno2, Kirrel1, Mlc1, Rftn1, Tubb5

Genes annotated directly: located in, IEA; ISO (31):
- Egfr (epidermal growth factor receptor)
- Mme (membrane metallo endopeptidase)
- Kdr (kinase insert domain protein receptor)
- Rit2 (Ras-like without CAAX 2)
- Nphs2 (nephrosis 2, podocin)
- Itgb1 (integrin beta 1 (fibronectin receptor beta))
- Abca1 (ATP-binding cassette, sub-family A member 1)
- Cavin1 (caveolae associated 1)
- Angpt1 (angiopoietin 1)
- Adam17 (a disintegrin and metallopeptidase domain 17)
- Atp2b4 (ATPase, Ca++ transporting, plasma membrane 4)
- Ctsd (cathepsin D)
- Furin (furin, paired basic amino acid cleaving enzyme)
- Ldhb (lactate dehydrogenase B)
- Stx12 (syntaxin 12)
- Sele (selectin, endothelial cell)
- Mal2 (mal, T cell differentiation protein 2)
- Cavin2 (caveolae associated 2)
- Slc6a4 (solute carrier family 6 (neurotransmitter transporter, serotonin), member 4)
- Erlin2 (ER lipid raft associated 2)
- Rap2b (RAP2B, member of RAS oncogene family)
- Kcna5 (potassium voltage-gated channel, shaker-related subfamily, member 5)
- Serpinh1 (serine (or cysteine) peptidase inhibitor, clade H, member 1)
- Psen1 (presenilin 1)
- P2rx1 (purinergic receptor P2X, ligand-gated ion channel, 1)
- Dpp4 (dipeptidylpeptidase 4)
- Slc6a3 (solute carrier family 6 (neurotransmitter transporter, dopamine), member 3)
- Myadm (myeloid-associated differentiation marker)
- Mag (myelin-associated glycoprotein)
- Pgk1 (phosphoglycerate kinase 1)
- Ppp2r1b (protein phosphatase 2, regulatory subunit A, beta)

Genes annotated directly: located in, ISS; ISO (6):
- Abcg2 (ATP binding cassette subfamily G member 2 (Junior blood group))
- Akap5 (A kinase anchor protein 5)
- Cxadr (coxsackie virus and adenovirus receptor)
- Plscr1 (phospholipid scramblase 1)
- Ppt1 (palmitoyl-protein thioesterase 1)
- Synj2 (synaptojanin 2)

Genes annotated directly: is active in, IBA (4):
- Cbl (Cbl proto-oncogene)
- Cblb (Cbl proto-oncogene b)
- Cblc (Cbl proto-oncogene c)
- Dlc1 (deleted in liver cancer 1)

Further genes annotated to more specific terms (108):
- Tsc2 (TSC complex subunit 2)
- Ptgs2 (prostaglandin-endoperoxide synthase 2)
- Coro1c (coronin, actin binding protein 1C)
- Insr (insulin receptor)
- Ehd2 (EH-domain containing 2)
- Prkar2a (protein kinase, cAMP dependent regulatory, type II alpha)
- Add2 (adducin 2)
- Neu3 (neuraminidase 3)
- Cacna1c (calcium channel, voltage-dependent, L type, alpha 1C subunit)
- Stim1 (stromal interaction molecule 1)
- Slc2a3 (solute carrier family 2 (facilitated glucose transporter), member 3)
- Hsp90aa1 (heat shock protein 90, alpha (cytosolic), class A member 1)
- Ms4a4a (membrane-spanning 4-domains, subfamily A, member 4A)
- Skap1 (src family associated phosphoprotein 1)
- Cdh15 (cadherin 15)
- Trem2 (triggering receptor expressed on myeloid cells 2)
- Cr1l (complement C3b/C4b receptor 1 like)
- Slc22a6 (solute carrier family 22 (organic anion transporter), member 6)
- Igf1r (insulin-like growth factor I receptor)
- Gask1a (golgi associated kinase 1A)
- Bmpr2 (bone morphogenetic protein receptor type 2)
- Slc27a1 (solute carrier family 27 (fatty acid transporter), member 1)
- Chrna7 (cholinergic receptor, nicotinic, alpha polypeptide 7)
- Atp1b1 (ATPase, Na+/K+ transporting, beta 1 polypeptide)
- Kcnd3 (potassium voltage-gated channel, Shal-related family, member 3)
- Ms4a1 (membrane-spanning 4-domains, subfamily A, member 1)
- P2ry12 (purinergic receptor P2Y, G-protein coupled 12)
- Cd8a (CD8 subunit alpha)
- Chrnb2 (cholinergic receptor nicotinic beta 2 subunit)
- Aqp1 (aquaporin 1)
- Mapk3 (mitogen-activated protein kinase 3)
- Reck (reversion-inducing-cysteine-rich protein with kazal motifs)
- Ldlr (low density lipoprotein receptor)
- Prkar1a (protein kinase, cAMP dependent regulatory, type I, alpha)
- Lcp2 (lymphocyte cytosolic protein 2)
- Cntnap2 (contactin associated protein-like 2)
- Hmox1 (heme oxygenase 1)
- Calhm1 (calcium homeostasis modulator 1)
- Nos1ap (nitric oxide synthase 1 (neuronal) adaptor protein)
- Myof (myoferlin)
- Lipe (lipase E, hormone sensitive type)
- Ctnna1 (catenin alpha 1)
- Akap6 (A kinase anchor protein 6)
- Cdh13 (cadherin 13)
- Atp1b3 (ATPase, Na+/K+ transporting, beta 3 polypeptide)
- Cacna1h (calcium channel, voltage-dependent, T type, alpha 1H subunit)
- Tfpi (tissue factor pathway inhibitor)
- Popdc1 (popeye domain cAMP effector 1)
- Fasl (Fas ligand)
- Gnaq (guanine nucleotide binding protein, alpha q polypeptide)
- Ctnnd1 (catenin delta 1)
- Bmpr1a (bone morphogenetic protein receptor, type 1A)
- Hck (Hck proto-oncogene, Src family tyrosine kinase)
- Vdr (vitamin D (1,25-dihydroxyvitamin D3) receptor)
- Hdac6 (histone deacetylase 6)
- Cdh1 (cadherin 1)
- Selplg (selectin, platelet (p-selectin) ligand)
- Erbb4 (erb-b2 receptor tyrosine kinase 4)
- Mapk1 (mitogen-activated protein kinase 1)
- Ctsb (cathepsin B)
- Cavin3 (caveolae associated 3)
- Atp1a2 (ATPase, Na+/K+ transporting, alpha 2 polypeptide)
- Prkaca (protein kinase, cAMP dependent, catalytic, alpha)
- Src (src proto-oncogene, non-receptor tyrosine kinase)
- Has2 (hyaluronan synthase 2)
- Ptch1 (patched 1)
- Spred1 (sprouty protein with EVH-1 domain 1, related sequence)
- Pacsin2 (protein kinase C and casein kinase substrate in neurons 2)
- Ctnnb1 (catenin beta 1)
- Lrp8 (low density lipoprotein receptor-related protein 8, apolipoprotein e receptor)
- Fxyd1 (FXYD domain-containing ion transport regulator 1)
- Adrb2 (adrenergic receptor, beta 2)
- Cdh2 (cadherin 2)
- Entpd1 (ectonucleoside triphosphate diphosphohydrolase 1)
- Ptgis (prostaglandin I2 (prostacyclin) synthase)
- Chrna3 (cholinergic receptor, nicotinic, alpha polypeptide 3)
- Lypd4 (Ly6/Plaur domain containing 4)
- Scn5a (sodium channel, voltage-gated, type V, alpha)
- Ezr (ezrin)
- Kif18a (kinesin family member 18A)
- Myo1a (myosin IA)
- Smo (smoothened, frizzled class receptor)
- Cavin4 (caveolae associated 4)
- Htr2a (5-hydroxytryptamine (serotonin) receptor 2A)
- Adcyap1r1 (adenylate cyclase activating polypeptide 1 receptor 1)
- Efna5 (ephrin A5)
- Adtrp (androgen dependent TFPI regulating protein)
- Grk2 (G protein-coupled receptor kinase 2)
- Plpp2 (phospholipid phosphatase 2)
- Rangrf (RAN guanine nucleotide release factor)
- Pld2 (phospholipase D2)
- Ptpn11 (protein tyrosine phosphatase, non-receptor type 11)
- Kcnd2 (potassium voltage-gated channel, Shal-related family, member 2)
- Kcnma1 (potassium large conductance calcium-activated channel, subfamily M, alpha member 1)
- Nos3 (nitric oxide synthase 3, endothelial cell)
- Myo1d (myosin ID)
- F2r (coagulation factor II thrombin receptor)
- Slc6a14 (solute carrier family 6 (neurotransmitter transporter), member 14)
- Drd1 (dopamine receptor D1)
- Atp1a1 (ATPase, Na+/K+ transporting, alpha 1 polypeptide)
- Irs1 (insulin receptor substrate 1)
- Adra1b (adrenergic receptor, alpha 1b)
- Smpd2 (sphingomyelin phosphodiesterase 2, neutral)
- Adra1a (adrenergic receptor, alpha 1a)
- Scarb1 (scavenger receptor class B, member 1)
- Slc5a7 (solute carrier family 5 (choline transporter), member 7)
- Lrp4 (low density lipoprotein receptor-related protein 4)
- Plvap (plasmalemma vesicle associated protein)
